developmental and epileptic encephalopathy 48
Rattus norvegicus, Rat Genome Database disease ontology annotations

A developmental and epileptic encephalopathy characterized by seizure onset before 1 year of age, global developmental delay, intellectual disability, absent speech, and minimal or absent motor development that has material basis in homozygous or compound heterozygous mutation in the AP3B2 gene on chromosome 15q25.

Identifier: DOID:0080448
Synonyms: AP3B2-RELATED CONDITION; DEE48; early infantile epileptic encephalopathy 48; EIEE48
Parent terms: is a early infantile epileptic encephalopathy; is a autosomal recessive disease; is a developmental and epileptic encephalopathy
Evidence codes: ISO sequence orthology

Genes annotated directly (1):
- Ap3b2 (adaptor related protein complex 3 subunit beta 2): ISO from OMIM; ISO from ClinVar PMID:25741868
